combined oxidative phosphorylation deficiency 36
Caenorhabditis elegans, Alliance of Genome Resources disease annotations

A combined oxidative phosphorylation deficiency that has material basis in homozygous or compound heterozygous mutation in the MRPS2 gene on chromosome 9q34.3.

Identifier: DOID:0111482
Synonyms: COXPD36; MRPS2-RELATED CONDITION
Parent terms: is a autosomal recessive disease; is a combined oxidative phosphorylation deficiency
Evidence codes: IEA electronic annotation

Associated genes (1):
- mrps-2 (Small ribosomal subunit protein uS2m): implicated via orthology, IEA based on MRPS2 (Hsa)
